Gene set: MP_ABNORMAL_PLACENTA_FETAL_BLOOD_SPACE_MORPHOLOGY
Species: Mus musculus
Database: MSigDB 2026.2.Mm, Mammalian Phenotype Ontology
Description: any structural anomaly of the spaces of the placenta occupied by fetal blood, primarily within the fetal labyrinth villi
Exact source: MP:0011526

Members (8):
Adamts3, Adm, Ccdc134, Gcm1, Llgl2, Mecr, Mir127, Myh9
